# GDP-mannose transmembrane transport

Organism: Aspergillus nidulans FGSC A4
Source: Gene Ontology annotations
Aspect: biological process
Evidence codes: IBA biological aspect of ancestor

The process in which GDP-mannose is transported across a membrane.

Genes annotated directly (2):
- gmt2: involved in, IBA
- gmt1: involved in, IBA

Identifier: GO:1990570
Parent terms: is a purine nucleotide-sugar transmembrane transport
